# Phosphorylation of proteins involved in G1/S transition by active Cyclin E:Cdk2 complexes

Organism: Homo sapiens
Source: miEAA, miRPathDB Reactome mature

microRNAs (10):
hsa-miR-144-5p, hsa-miR-200c-3p, hsa-miR-23b-3p, hsa-miR-26a-5p, hsa-miR-450b-3p, hsa-miR-4524a-5p, hsa-miR-4524b-5p, hsa-miR-503-5p, hsa-miR-524-5p, hsa-miR-646
